Organism: Homo sapiens
Source: Enrichr library Orphanet Augmented 2021
Set type: genes associated with a disease
Resource: http://www.orphadata.org/

Genes (101):
- FCER1G (Fc epsilon receptor Ig)
- LILRB1 (leukocyte immunoglobulin like receptor B1)
- MARCO (macrophage receptor with collagenous structure)
- CD14 (CD14 molecule)
- ITGB2 (integrin subunit beta 2)
- CD4 (CD4 molecule)
- MYO1F (myosin IF)
- CCR1 (C-C motif chemokine receptor 1)
- FPR1 (formyl peptide receptor 1)
- CLEC10A (C-type lectin domain containing 10A)
- C1QB (complement C1q B chain)
- HAVCR2 (hepatitis A virus cellular receptor 2)
- MS4A4A (membrane spanning 4-domains A4A)
- CCR5 (C-C motif chemokine receptor 5)
- FPR3 (formyl peptide receptor 3)
- ITGAX (integrin subunit alpha X)
- TIFAB (TIFA inhibitor)
- NFAM1 (NFAT activating protein with ITAM motif 1)
- CSF1R (colony stimulating factor 1 receptor)
- SIGLEC7 (sialic acid binding Ig like lectin 7)
- ITGAM (integrin subunit alpha M)
- AIF1 (allograft inflammatory factor 1)
- FOLR2 (folate receptor beta)
- F13A1 (coagulation factor XIII A chain)
- SIGLEC9 (sialic acid binding Ig like lectin 9)
- SPI1 (Spi-1 proto-oncogene)
- LST1 (leukocyte specific transcript 1)
- LILRA1 (leukocyte immunoglobulin like receptor A1)
- CD300LB (CD300 molecule like family member b)
- CD93 (CD93 molecule)
- LILRB2 (leukocyte immunoglobulin like receptor B2)
- PLEK (pleckstrin)
- C1orf162 (chromosome 1 open reading frame 162)
- AOAH (acyloxyacyl hydrolase)
- CLEC12A (C-type lectin domain family 12 member A)
- VSIG4 (V-set and immunoglobulin domain containing 4)
- TYROBP (transmembrane immune signaling adaptor TYROBP)
- MS4A14 (membrane spanning 4-domains A14)
- GGTA1P
- FCGR3A (Fc gamma receptor IIIa)
- TLR7 (toll like receptor 7)
- CD300A (CD300a molecule)
- NCF2 (neutrophil cytosolic factor 2)
- CTSS (cathepsin S)
- STAB1 (stabilin 1)
- LILRB4 (leukocyte immunoglobulin like receptor B4)
- SLA (Src like adaptor)
- TLR8 (toll like receptor 8)
- GPR34 (G protein-coupled receptor 34)
- PECAM1 (platelet and endothelial cell adhesion molecule 1)
- LAIR1 (leukocyte associated immunoglobulin like receptor 1)
- MS4A7 (membrane spanning 4-domains A7)
- FGL2 (fibrinogen like 2)
- MS4A6A (membrane spanning 4-domains A6A)
- P2RY13 (purinergic receptor P2Y13)
- FCGR2B (Fc gamma receptor IIb)
- AQP9 (aquaporin 9)
- SLAMF8 (SLAM family member 8)
- CLEC5A (C-type lectin domain containing 5A)
- TLR2 (toll like receptor 2)
- MNDA (myeloid cell nuclear differentiation antigen)
- FCGR2A (Fc gamma receptor IIa)
- RNASE6 (ribonuclease A family member 6)
- FGR (FGR proto-oncogene, Src family tyrosine kinase)
- HK3 (hexokinase 3)
- FCGR1A (Fc gamma receptor Ia)
- LY86 (lymphocyte antigen 86)
- ADORA3 (adenosine A3 receptor)
- NCF4 (neutrophil cytosolic factor 4)
- LYZ (lysozyme)
- C1QA (complement C1q A chain)
- FCGR1CP (Fc gamma receptor Ic, pseudogene)
- PARVG (parvin gamma)
- LRRC25 (leucine rich repeat containing 25)
- SIGLEC1 (sialic acid binding Ig like lectin 1)
- FGD2 (FYVE, RhoGEF and PH domain containing 2)
- CD300LF (CD300 molecule like family member f)
- SLC11A1 (solute carrier family 11 member 1)
- CSF3R (colony stimulating factor 3 receptor)
- TFEC (transcription factor EC)
- LILRB5 (leukocyte immunoglobulin like receptor B5)
- CSF2RB (colony stimulating factor 2 receptor subunit beta)
- CLEC7A (C-type lectin domain containing 7A)
- GIMAP8 (GTPase, IMAP family member 8)
- IGSF6 (immunoglobulin superfamily member 6)
- MPEG1 (macrophage expressed 1)
- CD86 (CD86 molecule)
- C5AR1 (complement C5a receptor 1)
- SIRPB2 (signal regulatory protein beta 2)
- CYTH4 (cytohesin 4)
- HCK (HCK proto-oncogene, Src family tyrosine kinase)
- NCF1 (neutrophil cytosolic factor 1)
- C1QC (complement C1q C chain)
- CMKLR1 (chemerin chemokine-like receptor 1)
- CD163 (CD163 molecule)
- WDFY4 (WDFY family member 4)
- CD300C (CD300c molecule)
- FCGR2C (Fc gamma receptor IIc (gene/pseudogene))
- CD180 (CD180 molecule)
- CYBB (cytochrome b-245 beta chain)
- C3AR1 (complement C3a receptor 1)

Set: Early-onset calcifying leukoencephalopathy-skeletal dysplasia ORPHA:556985
